Organism: Saccharomyces cerevisiae S288C
Source: Gene Ontology annotations
Aspect: biological process
Evidence codes: IBA biological aspect of ancestor; IGI genetic interaction; IMP mutant phenotype

Genes annotated directly (6):
- ACT1 (actin): involved in, IMP PMID:9732290
- CHS2 (chitin synthase CHS2): involved in, IMP PMID:15772160
- HOF1 (formin-binding protein HOF1): involved in, IMP PMID:9864366
- MLC2 (Mlc2p): involved in, IMP PMID:15210731; IGI with CDH1 PMID:19109423
- MYO1 (myosin 1): involved in, IMP PMID:16148042; IMP (part of mitotic cytokinesis) PMID:21173112; IMP PMID:9864366; IBA
- ZIP1 (Zip1p): involved in, IBA

GO term: mitotic actomyosin contractile ring contraction
Any actomyosin contractile ring contraction that is involved in mitotic cell cycle.
Identifier: GO:1902404
Synonyms: contractile ring contraction involved in cell cycle cytokinesis involved in mitotic cell cycle; cytokinesis, actomyosin ring contraction involved in mitotic cell cycle; mitotic actomyosin contractile ring constriction
Parent terms: is a actomyosin contractile ring contraction; is a mitotic cytokinetic process
